Organism: Drosophila melanogaster
Source: TargetScan Fly 7.2
Method: predicted from conserved seed matches in 3' UTRs; 8mer sites are usually the strongest, then 7mer-m8 and 7mer-A1

Predicted targets whose best site is 7mer-a1 (53):
acj6 AdamTS-A Atg4a bru2 Cad86C CG10512 CG12531 CG12851 CG31323 CG3168 CG42750 CG4297 CG45087 CG5004 CG5500 CG6765 CG7168 CG8500 CG8726 CG9674 Dpp10 dpr14 egl Gba1b glob1
heca heix Hr78 Kua lbe msi mub nAChRalpha6 NFAT Nlg3 Pde9 ple Ppcs pr rau rdgC Rim Rnf146 Rrp45 shakB SIFaR smal Spn SPoCk Syb
tei tna zfh1

Predicted targets whose best site is 7mer-m8 (11):
- aop (anterior open)
- Rbp6 (RNA-binding protein 6)
- para (paralytic)
- Rgk1 (Rad, Gem/Kir family member 1)
- jus (julius seizure)
- Pde1c (Phosphodiesterase 1c)
- Cngl (Cyclic nucleotide-gated ion channel-like)
- CG30158 (uncharacterized protein)
- CG12320 (uncharacterized protein)
- Trhn (Tryptophan hydroxylase neuronal)
- Mef2 (Myocyte enhancer factor 2)

Predicted targets whose best site is 8mer (14):
CG32447, Pgant1, sm, AANATL7, Eip93F, CG17193, Snx1, gpp, CG18480, wts, Fili, CG13784, Cp110, CG9541

microRNA family: miR-133-3p
